Compound: 4-aminobutyric acid
Species: Homo sapiens
Database: DSigDB
Evidence: PubChem bioassay activity

Targets (1):
- EHMT2 (euchromatic histone lysine methyltransferase 2): Potency 2.8184 uM
